# phagosome

Organism: Homo sapiens
Source: Harmonizome dataset GeneRIF Biological Term Annotations
Set type: biological term
Association: gene-biological term associations from literature-supported statements describing functions of genes
Measurement: association by literature curation

A membrane-bounded intracellular vesicle that arises from the ingestion of particulate material by phagocytosis. (Gene Ontology, GO_0045335)

Genes (29):
CYBB, NPC1, PIK3C3, ATP6V1H, ITGB1, RAB7A, TLR3, VAV1, MSN, STX3, CORO1A, RAB34, CYBA, SPHK1, OCRL, CASP3, SCN5A, IL10, RAC2, GSN, APP, MPO, FLOT1, IFNG, DGKB,
SYK, LAMP2, NCF1, NCF4
